Transcription factor: PPARG (peroxisome proliferator activated receptor gamma)
Species: Homo sapiens
Database: ChEA3 tissue library, colon
Content: genes co-expressed with the factor in samples of this tissue

Co-expressed genes (299):
EPB41L4B ALDH18A1 FAM47E-STBD1 CDH17 SH3BGRL2 SGK2 CMAS SLC67A2 EPCAM SLC9A2 LRRC1 LGALS4 ACSS2 ATP8B1 GPA33 CD24 RAVER2 KRCC1 DUSP16 UQCRC2 ETFA CHP1 HMGCS2 SLC26A3 HEPH
XK PTPRR PEX11A EHF TDP2 MXI1 PGM1 TLCD4 FAR2 HIGD1A PTPN3 LIMA1 CTNND1 ZNF511-PRAP1 SLC25A24 MIER3 PAFAH2 GALM MYO1D PANK3 BPNT1 AKR1B10 DLG3 CDS1 PLEKHH1
ATP1B1 FAM13A PRELID2 IQGAP2 UGP2 SUCLG2 ATP10B MYO5B PWWP2A VDAC1 ACOX1 AXDND1 GUCY2C EHHADH TPMT GNE LANCL3 NAT2 CRYBG1 PDE8A ARPIN-AP3S2 KRT20 GALNT3 AHCYL2 FABP1
SLC26A2 FBXO34 MTMR11 POF1B MCU PLEKHG6 DTX4 SLC35A3 CHPT1 HADHA PHLPP2 VAV3 HNF4A NPHS2 ABCD3 USH1C FAM110C CORO2A CD2AP TMCC3 TSPAN8 GPBP1L1 ATP8A1 SLC44A3 PKP2
IDH1 PTBP3 APPL2 MYB SLC30A9 IRF6 FARP2 AMACR SRI NR1I2 MECOM WSB2 PAPSS2 ESRP1 HADH CLMN DSG2 VIL1 GPD1L NAT1 RP11-172C16.5 PREP BKGD CGN TMEM45B
VSIG10 FZD5 ABHD3 ADORA2B DSC2 SLC22A5 PANK1 AL133244.1 AK3 SMIM14 SLC35D1 NDRG1 FAHD2P1 PARP4 PLS1 EGLN3 CD164 PFKFB2 PLIN2 PPARA CPT1A LGR4 FXYD3 GALNT12 RAB11FIP1
KCNK5 CDH1 MARVELD3 SNX30 ACOT13 RNF138P1 ANKH UGT8 ANKDD1B ARHGAP42 SLC17A4 MYO1E CKMT1A SERINC5 ZNF395 MACIR CASP7 OCLN TRABD2A RETSAT SLC27A2 KIF16B PKIB BCKDHB AKAP1
TMBIM6 GFPT1 DHX32 SLC35D2 RBM47 KB-1247B1.1 EMP1 NBR1 ABHD17C PADI2 PRSS12 ERLIN2 PAQR8 NEK3 ABCC3 HOOK1 SEMA5A LNX2 FASTKD1 PTK6 CMTM4 CTNNA1 GIPC2 GDE1 ANO10
GAREM1 NDFIP2 SOWAHB AC139103.1 ADCY6 HHLA2 MYZAP RP11-284B18.3 WSCD1 IHH EPS8 MGST3 MIA2 MOB3B HSD17B4 PLCE1 TSPAN3 BDH1 GCNT1 PRR15 CASK CA12 CLDN7 DYRK2 ATP7B
CHP2 PYROXD1 ZDHHC3 TMEM168 PLCD3 CLRN3 QTRT1P1 SLC35B3 XPNPEP1 GRAMD2B MMUT NDUFS1 HNMT PLD1 ARHGAP44 LIPH ATP5PB SYTL4 CLCN3 BCL2L15 PAQR5 PRR5L SEPSECS USP54 SATB2
PLOD2 IBTK FGFBP1 SACK1B SLC41A2 SH3D19 CNNM4 MARVELD2 MBOAT1 RNF128 PDCD4 GHITM SLC51A STX3 ACSL5 CFTR ERBB3 NAPEPLD TJP3 PDCD6IP MAP7 FNBP1L CA2 TRIM36 COG2
KLF3 SNX13 NET1 NIPAL2 KIAA1671 SH3YL1 ARFGEF1 HSDL2 ATE1 PHKB MAPK13 LRRC19 ARFGEF2 ACAT2 SLC25A13 OTULINL SVOPL MGAT4A ZDHHC23 NHSL3 LRRC66 LRRC31 CAMK2N1 COL17A1
